Organism: Homo sapiens
Source: miEAA, miRWalk GO mature

microRNAs (13):
hsa-miR-1-3p, hsa-miR-10b-5p, hsa-miR-124-3p, hsa-miR-133a-3p, hsa-miR-133b, hsa-miR-155-5p, hsa-miR-192-5p, hsa-miR-215-5p, hsa-miR-324-5p, hsa-miR-335-5p, hsa-miR-484, hsa-miR-615-3p, hsa-miR-940

microRNA set: GO0005261 cation channel activity
